Organism: Mus musculus
Source: Mouse Genome Informatics, Mammalian Phenotype annotations of single-gene genotypes

Genes whose perturbation gives this phenotype (6):
- Adam17 (a disintegrin and metallopeptidase domain 17): Adam17<tm1Imx>/Adam17<tm1Imx> PMID:11254358
- Atp23 (ATP23 metallopeptidase and ATP synthase assembly factor homolog): Atp23<em1Cya>/Atp23<em1Cya> PMID:35682694
- Creb1 (cAMP responsive element binding protein 1): Creb1<tm3.1Gsc>/Creb1<tm3.1Gsc> PMID:21408140
- Errfi1 (ERBB receptor feedback inhibitor 1): Errfi1<tm1.1Jwj>/Errfi1<tm1.1Jwj> PMID:19710174
- Ptges3 (prostaglandin E synthase 3): Ptges3<Gt(RST271)Byg>/Ptges3<Gt(RST271)Byg> PMID:17000766; Ptges3<Gt(W069F07)Wrst>/Ptges3<Gt(W069F07)Wrst> PMID:17000766
- Wwtr1 (WW domain containing transcription regulator 1): Wwtr1<tm1Hku>/Wwtr1<tm1Hku> PMID:19498055

Phenotype: pale lung
lung lacking normal reddish coloration; often occurs with a bloodless or reduced vasculature condition
Identifier: MP:0010887
Parent terms: is a abnormal lung morphology
